# lissencephaly 9 with complex brainstem malformation

Organism: Homo sapiens
Source: Rat Genome Database disease ontology annotations
Evidence codes: IAGP association of genotype and phenotype

A lissencephaly characterized by global developmental delay, impaired intellectual development with poor or absent speech, pachygyria, lissencephaly, and malformation of the brainstem that has material basis in heterozygous mutation in the MACF1 gene on chromosome 1p34.3.

Genes annotated directly (1):
- MACF1 (microtubule actin crosslinking factor 1): IAGP from ClinVar; IAGP from OMIM; IAGP from ClinVar PMID:24507697; 3 more

Identifier: DOID:0112228
Synonyms: LIS9; lissencephaly 9; lissencephaly with brainstem hypoplasia; lissencephaly with decussation defect; posterior-predominant lissencephaly-broad flat pons and medulla-midline crossing defects syndrome; spectraplakinopathy type I
Parent terms: is a lissencephaly; is a autosomal dominant disease
